Organism: Homo sapiens
Source: Harmonizome dataset TargetScan Predicted Nonconserved microRNA Targets
Set type: microRNA
Association: target gene-microRNA associations predicted using nonconserved miRNA seed sequences
Measurement: association by computational motif search

Genes (389):
KRT12 HADHA TSPAN6 TAF1B SHLD2 STOX2 ZNF766 ZNF430 PRR27 LAP3 PACRGL CLU SNTB1 PRKG2 SLC39A6 SLC25A15 ZNF90 CRYZ PMP22 HOMEZ COL21A1 ZNF77 PUS7 ALKAL2 QNG1
SLC35E3 LHFPL3 CYB5R2 CD2AP ADGRG6 CYP1B1 ZNF595 PTPRQ WBP1L DST FBXL2 ZNF780A ADAMTS1 SLC6A15 HSD17B6 VHL ARHGEF10 CFAP65 SUPT7L ZNF682 TOPBP1 KBTBD3 NEFH PLCL1 CNIH1
LRATD2 ZNF721 DENND1B ARL6IP6 CINP LINC02915 NMRK1 DEGS1 NFRKB CIAO2A TFAM SYS1 SAP30L FAM120AOS PCDH7 KCNC1 PTCD3 FHL5 PTCHD4 FAM169A RCCD1 NPR3 SLC22A5 DNAJC19 SPINK7
ZNF506 PIK3C3 H2AZ2 KCNV1 COQ5 RPAIN C1orf50 SGCG PLEKHA8 ARHGEF38 PICALM GINS4 PAPSS2 ZNF260 ZNF510 S1PR2 CDK1 USP33 SMC2 F8A1 SELENOT EMILIN3 C17orf67 TNS2 GPN1
KLF3 AKAIN1 ZNF235 NUP160 HOMER2 IFT56 AMIGO2 VPS13B TMEM185B VOPP1 SHROOM2 IKBIP MOG APOBEC3A APOBEC3B G3BP1 COL5A2 USP32 CFAP107 BMPER NEU1 PAK2 TUFT1 PI4K2B UBXN7
NUP43 SCFD1 GORAB CD1B TCHP CAPN11 SON TMIE TRIM69 RNF185 RPL31 RPH3AL NUDT13 ZMYM3 SLC36A1 SERTAD4 TPM3 GLRA4 RTL9 SFRP4 HNRNPA0 EED EXT2 BFAR NAP1L2
WDFY2 FGG CD80 LAT2 GCNT4 CCNK TCAIM MPZL2 CLEC5A DHCR24 HLTF HSF5 CHRNA7 FPGT MDGA2 ZNF592 KLHL41 FYB1 ZNF695 GRHL3 R3HCC1L ZSCAN25 NHLH2 HEATR5A ZNF831
ELOVL4 ARHGEF15 SEL1L SPRYD7 CRTC3 EPPIN-WFDC6 CABP4 C6orf62 FRY NR2C1 HNF1B WDR48 ZNF324 C1orf198 CCL19 YTHDC1 NPHS2 SEPTIN2 ADAMDEC1 NOL8 DNAJC10 GABRA2 PRICKLE3 TRO ZNF492
PWWP2A PCDH17 IL20RA DGAT2L6 SMCO3 CLN8 UXS1 ZNF772 DCAF12L2 PLPBP HMMR IL1R1 CCDC102B BCL2 COL6A6 ZC2HC1A ZPLD1 YIPF6 VPS26A FBXO33 EIF1 CBY2 TMEM87A SRP19 GAGE1
INSYN2A PCP4L1 CENPA ARL8B PLEKHN1 PRR20D PRR20E TFPI L3HYPDH ZNF273 PRR20C NHLRC3 PRR20A PRR20B LCT LCN10 SLC20A2 FGF19 KCNC2 ADAT1 SYTL4 KRT18 AMACR MAP3K1 ETNK1
CCNYL1 SVIL OLIG2 PGM3 DIDO1 USP14 ARHGEF10L VPS13D KDM5C ZNF322P1 RAB2A SFRP5 MRPS35 WDR5B SLCO3A1 ZHX3 CLVS1 FNDC3B ARHGAP12 MED21 GOLGA6A G2E3 TUBGCP3 GOLGA6B MXRA5
PDE1A SANBR GPR12 RP1L1 PDZD2 TNKS2 SESTD1 BCAP29 SOD1 TXNDC12 NXPE4 EIF4E3 GSN FSIP1 PATL1 ZNF184 MR1 GPR39 C2CD2 CORO1C BEX4 PDIA6 DNAH14 P4HA3 PSMC2
TCERG1L SEPTIN6 CYB5R3 KTN1 GPATCH2L COL19A1 SLFN5 WDR26 KNDC1 GPR65 KBTBD4 BCCIP TRIM34 CYB5B CFAP91 IDI2 PHTF2 ZNF195 OXNAD1 TRIM6-TRIM34 B3GNT5 HNRNPF TMSB4XP8 AZI2 CUTC
M6PR TMSB4X PLCH1 SENP2 CHAC2 RAD18 RNF170 ASPN PRH2 VCPKMT CEP85 MARCHF7 STAM2 SMLR1 OGA ZNF678 ATF3 HEY2 ZNF552 MYO3B PDGFC AHI1 EXOSC2 TRMT5 ARHGAP19
PECR STK38 TRIQK MANEA PARP14 HOMER1 UBAC2 ABCB11 ZNF737 PEX2 GBP6 ROBO1 TMEM255A OPRK1 OR51E1 RECK CAPN9 RO60 UPF3A CD300LD-AS1 COX11 RESF1 ERLEC1 MYSM1 NCAPH2
POLR3G PARD6B ABCB1 HABP2 UBIAD1 SLC38A1 MYOZ2 ALAS1 MAGEC2 ABCA9 ZNF555 TMEM170B ATP6V0E2 NAA30

Gene list: hsa-miR-4714-5p
Link: http://www.targetscan.org/cgi-bin/targetscan/vert_70/targetscan.cgi?mirg=hsa-miR-4714-5p
